# NONHSAG050334

Organism: Homo sapiens
Source: miEAA, NPInter mature

microRNAs (2):
hsa-miR-135b-5p, hsa-miR-136-3p
